# Pulmonary Fibrosis and/or Bone Marrow Failure Syndrome, Telomere-Related, 2

Organism: Rattus norvegicus
Source: Rat Genome Database disease ontology annotations
Evidence codes: ISO sequence orthology

Genes annotated directly (1):
- Terc (telomerase RNA component): ISO from OMIM; ISO from ClinVar PMID:14630445

Identifier: DOID:9000785
Synonyms: PFBMFT2; Pulmonary Fibrosis and/or Bone Marrow Failure, Telomere-Related, 2
Parent terms: is a Pulmonary Fibrosis and/or Bone Marrow Failure Syndrome, Telomere-Related
